# Slc20a2

Organism: Mus musculus
Source: miEAA, NPInter mature

microRNAs (22):
mmu-miR-142a-3p, mmu-miR-145a-3p, mmu-miR-150-3p, mmu-miR-1904, mmu-miR-190a-5p, mmu-miR-190b-5p, mmu-miR-1941-3p, mmu-miR-200a-3p, mmu-miR-297a-5p, mmu-miR-297b-3p, mmu-miR-297c-3p, mmu-miR-380-3p, mmu-miR-466h-5p, mmu-miR-466j, mmu-miR-503-3p, mmu-miR-547-3p, mmu-miR-666-3p, mmu-miR-676-3p, mmu-miR-711, mmu-miR-758-3p, mmu-miR-878-3p, mmu-miR-9-3p
